Organism: Homo sapiens
Source: ChEA3 tissue library, skin
Content: genes co-expressed with the factor in samples of this tissue

Co-expressed genes (300):
HEY1, POU4F1, CSNK1E, BARHL2, ZNF703, LBX1, NKX2-5, CDX2, CRYGD, RPS2, MNX1, RHOXF1P3, E2F6P4, HMX1, RADX, HOXD13, ATF4, MAZ, H1-0, RNF40, PRDM13, AMOT, PDX1, ZNF503, EMD,
CDT1, GDI1, CDC25A, VARS2, RPRM, SPDYC, RP6-24A23.6, SESN2, RAC3, CDK16, PYCR2, SHISA8, EXO1, DHFR, GATA4, RPL39, NUP62CL, SMIM45, HMGN1, NKX3-2, HOXB9, HES4, YARS1, PRR14, ALKAL1,
PDIA2, TMUB1, FOXRED2, C1orf35, GBX1, EEF1G, GRK6, ZNF777, PDXP, MST1, USP1, NFKBIL1, PPP1R8, MRPL37, IRS4, MYBL2, CIMAP1D, PYGO2, MIEF1, RPL29, ESX1, CDC7, UTS2R, LIG1, WDR6,
FOXC1, MDK, MST1P2, RP11-345F18.1, FUZ, FAM50A, CD2BP2, CEBPG, RPS4X, EEF2, CYP4F32P, RHOXF1P1, SPINK2, PES1, APH1A, AAMP, SENP3, INO80E, PRCC, CBY2, PRRC2A, ABCC8, KHSRP, PARP1, ASB12,
AGBL5, HAND1, ATP6V0E2, ZNF853, SGSM3, HIRIP3, PPP4C, AC254560.1, ZNF282, LONP1, SNRNP70, HDAC1, RPL4, C1QL4, NTMT2, IGLVIVOR22-1, DHX30, RASGEF1C, TBC1D10B, ARF1, TAS2R2, SZRD1, ADCK2, CALM3, RPSA,
PHGDH, TRABD, STRN4, TAB1, DUS1L, RBBP7, FEN1, AK2, EIF4EBP1, PRKCSH, MTA1, RPL8, TOMM20, PAN2, TRMT2A, LRFN1, WDR5, GSTM3P1, PRMT6, PAQR4, SMARCB1, TAF5L, RIPPLY2, GPC5, SLAIN1,
MANEAL, CSPG5, FBXL19, GPR27, ADAMTS13, TELO2, BEX2, DEAF1, EMX1, RPL7A, PICK1, RNF138, NT5C3B, P2RX2, NEURL4, PYGL, RNF187, ISYNA1, POLD1, ZMYND19, MRPS2, ZNF664, RBM11, PNCK, CHERP,
RECQL4, PRPF19, BCOR, RABL6, UBE2M, PODXL2, SF3A2, GFER, RRP1, CDC42EP1, HIC2, USP21, PAGR1, DUSP9, KCTD17, ZNF205, SF3A1, SSRP1, H1-10, MEN1, RP11-364B14.3, CDCA5, SIGMAR1, CDC34, KHK,
C8orf33, IRF2BP1, SEPHS2, SRSF9, RPS9, AGAP3, TMEM198, NKX2-3, SBF1, DIPK1B, DVL2, TCOF1, PBX2, DTL, RP13-346H10.2, B4GAT1, C19orf81, ZCCHC12, RBM15B, MTA2, E2F1, RPS7, STK25, MBD3, CHTF8,
SHMT2, MAML1, ZNF48, ZCCHC3, RP11-577H5.5, SMG5, BOD1, FOXK2, SF3B2, CIZ1, FKBP8, SNRPB, MRPL12, GSK3A, HIRA, GLO1, ANP32B, RPL18, KDM5C, SCAP, GTF2H4, BAP1, RHEB, CHLSN, LMAN2,
CALY, NELFB, CALCB, ATP6AP1, MCM2, MRPS34, ZNF653, RPS2P5, GMDS, KLHDC3, SMARCD1, NRGN, HNRNPAB, ARF5, SGTA, DCLRE1A, TAOK2, PPP5C, C2orf72, DAZAP1, ASNS, TSSK6, GNL1, CKB, U2AF2,
PRRT4, RRP1B, GGT7, SETD1A, MAF1, MARS1, PFKL, ECI1, DDN, TUFM, PTBP1, RPL11, KCNJ4, USP19, MCM7, CHTF18, OGFR, TSC22D3, ATAD3A, RPRD1A, CDK4, PARD6A, THOP1, CMTR1, ADAM11

Transcription factor: ZNF768 (zinc finger protein 768)
